immunodeficiency 93
Xenopus laevis, Alliance of Genome Resources disease annotations

A primary immunodeficiency disease that is characterized by onset of recurrent viral and bacterial infections, particularly with encapsulated bacteria, and hypertrophic cardiomyopathy in the first months or years of life and that has material basis in homozygous or compound heterozygous mutation in the FNIP1 gene on chromosome 5q31.

Identifier: DOID:0061063
Synonyms: IMD93; immunodeficiency 93 and hypertrophic cardiomyopathy
Parent terms: is a autosomal recessive disease; is a hypertrophic cardiomyopathy; is a primary immunodeficiency disease
Evidence codes: IEA electronic annotation

Associated genes (2):
- fnip1.L (folliculin interacting protein 1 L homeolog): implicated via orthology, IEA based on FNIP1 (Hsa)
- fnip1.S (folliculin interacting protein 1 S homeolog): implicated via orthology, IEA based on FNIP1 (Hsa)
